Organism: Sus scrofa
Source: Gene Ontology annotations
Aspect: biological process
Evidence codes: IBA biological aspect of ancestor; IEA electronic annotation

Genes annotated directly (4):
- LOC100624226 (tumor necrosis factor receptor superfamily member 10A): involved in, IBA; IEA
- LOC100737977 (tumor necrosis factor receptor superfamily member 10A): involved in, IBA; IEA
- TRADD (TNFRSF1A associated via death domain): involved in, IEA
- ZDHHC3 (zinc finger DHHC-type palmitoyltransferase 3): involved in, IEA

GO term: TRAIL-activated apoptotic signaling pathway
An extrinsic apoptotic signaling pathway initiated by the binding of the ligand TRAIL (tumor necrosis factor-related apoptosis-inducing ligand) to a death receptor on the cell surface.
Identifier: GO:0036462
Synonyms: TRAIL-activated extrinsic apoptotic signaling pathway; TRAIL-induced apoptotic signaling pathway; tumor necrosis factor-related apoptosis-inducing ligand apoptotic signaling pathway
Parent terms: is a extrinsic apoptotic signaling pathway via death domain receptors
